Organism: Caenorhabditis elegans
Source: WormBase phenotype annotations

Genes whose perturbation gives this phenotype (3):
- prx-13 (Peroxisomal membrane protein PEX13): (RNAi) WBPaper00005418
- prx-19 (Putative peroxisomal biogenesis factor 19): (RNAi) WBPaper00005418
- prx-5 (TPR_REGION domain-containing protein): (RNAi) WBPaper00005418; (RNAi) WBPaper00005877

Phenotype: peroxisome physiology variant
Animals exhibit variations in any physical or chemical process required for the peroxisome to carry out its normal functions or activities or be able to perceive and respond to stimuli, compared to control animals.
Identifier: WBPhenotype:0001264
Parent terms: is a cell physiology phenotype
